Organism: Mus musculus
Source: DoRothEA, low-confidence levels D and E
Confidence scale: A (highest, curated) to E (lowest, predicted from motifs or co-expression)

Confidence E, positive mode of regulation (493):
1700088E04Rik, Abhd17b, Acss2, Actb, Actr10, Acvr2b, Adcy7, Adgrf1, Adgrl2, Akap3, Akap9, Aldh3b2, Aldh3b3, Aldh7a1, Alg5, Alox12, Ambn, Ambra1, Ammecr1, Amn1, Amot, Ank3, Ankle2, Aopep, Ap2a1,
Apbb2, Apcs, Aph1a, Aqp2, Arhgap12, Arhgap22, Arhgap24, Arhgap32, Arid2, Armcx3, Art3, Astl, Atl3, Atp2c1, Atp4a, Avpr1a, AY761185, Bbs9, Blk, Bmal1, C1ql1, C1qtnf3, Cabs1, Cacna1s, Cacybp,
Calcrl, Cap1, Capsl, Carmil1, Castor1, Ccdc30, Cckar, Ccr3, Ccr5, Cd19, Cd46, Cdca7l, Cdkl2, Cep85l, Cep95, Cfap107, Cfap206, Cfap69, Chdh, Chrm2, Chuk, Cidea, Clec12a, Clip4, Cnmd,
Cpa6, Cplane1, Cpne1, Crppa, Crx, Csn2, Cstpp1, Ctxn2, Cyp4x1, Ddb1, Ddo, Dedd, Defa17, Defa2, Defa20, Defa21, Defa22, Defa23, Defa24, Defa25, Defa26, Defa27, Defa28, Defa29, Defa3,
Defa30, Defa31, Defa32, Defa33, Defa34, Defa35, Defa36, Defa37, Defa38, Defa39, Defa40, Defa41, Defa42, Defa43, Defa5, Defb36, Dhrs7, Dio2, Dipk1a, Dlg2, Dnah5, Dnajb14, Dnase1l3, Dnmt3b, Dnmt3c,
Dntt, Dock6, Dph1, Dpy19l4, Drd2, Dusp6, Edaradd, Edem1, Edil3, Edrf1, Efcab5, Egln1, Egr4, Ehd1, Eif4e3, Eif4g3, Enkd1, Enox1, Ercc6, Ercc8, Esrrg, Exosc8, Eya2, Fam110d, Fam120a,
Fam186b, Fam53c, Fas, Fblim1, Fcamr, Fcer1a, Fhod3, Flt3, Fosb, Fosl2, Foxo3, Fras1, Frmd6, Fscb, Fto, Fyb1, Gabrb3, Gal3st1, Gapdhs, Gja10, Gkn1, Glis3, Gls2, Gnao1, Gng11,
Gorasp2, Gpc5, Gpr82, Grip1, Gsc, Gsta3, Gzmk, H1f2, H1f6, Hapln1, Hddc3, Hey2, Hlcs, Hmgcs1, Hmox2, Hoga1, Hook1, Hoxb2, Hoxd1, Hoxd9, Hsp90ab1, Ifnar1, Ift88, Igdcc4, Il17re,
Il4, Iqgap1, Iqschfp, Irf4, Isl1, Itln1, Kcnip1, Kcnt2, Kctd15, Kdm6a, Kif24, Kifc3, Klf7, Klhl12, Krt6a, Krt6b, Krt76, Krt8, Krtap1-5, Larp1b, Ldha, Lgr6, Lhx6, Lnx1, Lrrc10b,
Lsm10, Lyg2, Macf1, Maged1, Mall, Marf1, Matcap2, Mb, Mbl2, Mcm4, Mcts1, Med19, Mei1, Mesp1, Mier3, Mlh1, Mob3c, Mobp, Morc4, Mplkip, Mroh7, Mrpl58, Mrps15, Mtmr1, Mtmr4,
Mtmr7, Mutyh, Mycbp, Myo9a, Nckipsd, Ncor2, Ndufa9, Ndufv3, Neb, Nedd4l, Nek5, Nfatc1, Nfxl1, Nkain1, Nkx2-3, Nlrp14, Nop56, Nptn, Nrbf2, Nrg1, Nrgn, Nrxn1, Nrxn3, Nsun3, Ntn4,
Nts, Nudcd1, Nup37, Nup88, Nusap1, Onecut3, Or1b1, Or1d2, Or2j3, Or4c102, Or4c107, Or4c108, Or4c109, Or4c110, Or4c111, Or4c112, Or4c113, Or4c114, Or4c115, Or4c116, Or4c117, Or4c118, Or4c119, Or4c120, Or4c121,
Or4c122, Or4c123, Or4c124, Or4c15, Or4c15b, Or4c3, Or4k1, Or4n4, Or4n4b, Or5b12, Or5b12b, Or5k1, Or5k1b, Or5k3, Otc, Oxct1, P2rx6, Pafah1b1, Pbrm1, Pcdh15, Pcyt1b, Pde4d, Pdgfra, Peli3, Pfdn6,
Pfkfb1, Pfkm, Phyhip, Pi4k2a, Piezo2, Pla2g12b, Plac8, Plekhg5, Plg, Plscr1, Plscr1l1, Plscr2, Plxnb1, Pmaip1, Pnliprp1, Pnpt1, Poglut1, Popdc3, Ppfibp1, Ppig, Ppp1r12a, Ppp1r36, Ppp2r2b, Ppp2r5d, Ppp6r3,
Prelid3a, Prkag2, Pros1, Prpf40a, Psapl1, Psmb5, Ptchd4, Ptpn12, Ptpra, Ptprr, Rab6b, Rapgef4, Rapgef5, Rassf1, Rbbp5, Rbfox1, Rcan1, Rcan2, Rest, Rgl1, Rgs22, Rgs3, Rims1, Riok2, Rnf216,
Rngtt, Rpl23, Rprd1a, Rps6ka3, Rrm1, Rufy3, Rwdd2b, Sall3, Samd13, Satl1, Sbno1, Scaper, Schip1, Scrg1, Sdr9c7, Serpinb3a, Serpinb3b, Serpinb3c, Serpinb3d, Serpinb8, Sh3kbp1, Shd, Shroom3, Sis, Six3,
Ska3, Slc12a1, Slc17a4, Slc17a7, Slc22a13, Slc22a13b, Slc22a8, Slc24a4, Slc38a2, Slc7a9, Slco4a1, Smad6, Smap2, Smpdl3a, Spen, Ssu2, Stambpl1, Sugct, Surf1, Svil, Syk, Syne2, Syt16, Sytl2, Taar5,
Tagln, Taok1, Tars2, Tas2r130, Tas2r137, Tbc1d5, Tbrg4, Tbx4, Tex14, Tex9, Tgm1, Tgm7, Th, Thsd7a, Tlx3, Tmem169, Tmem184b, Tmem219, Tmem273, Tmem39b, Tmem44, Tmem91, Tmx2, Tnip3, Tnpo3,
Tnrc6a, Toe1, Tox2, Tpbg, Tpm2, Trak1, Trex1, Trim34a, Trim34b, Trpd52l3, Trpm1, Ttll6, Tuba1a, Tuba4a, Tyro3, Umod, Unc13c, Unc5d, Usp18, Usp4, Usp40, Utrn, Vcan, Vldlr, Vrk2,
Wdr45, Wdr46, Wdr72, Yars2, Ypel5, Zar1l, Zfhx2, Zfp219, Zfp280d, Zfp281, Zfp457, Zfp536, Zfp595, Zfp738, Zfp953, Zmynd8, Zng1, Zpbp2

Transcription factor: Barx1 (BarH-like homeobox 1)
